microRNA set: ALK
Species: Homo sapiens
Database: miEAA, miRTarBase mature

microRNAs (2):
hsa-miR-132-3p, hsa-miR-96-5p
